Organism: Homo sapiens
Source: Harmonizome dataset GDSC Cell Line Gene Expression Profiles
Set type: cell line
Association: gene-cell line associations by differential expression of gene across cell lines
Measurement: gene expression by microarray

High expression (102):
- ANXA13 (annexin A13)
- FUT2 (fucosyltransferase 2 (H blood group))
- CLDN15 (claudin 15)
- SLC35A3 (solute carrier family 35 member A3)
- ARHGDIG (Rho GDP dissociation inhibitor gamma)
- UGT8 (UDP glycosyltransferase 8)
- FUT6 (fucosyltransferase 6)
- MYH4 (myosin heavy chain 4)
- ERO1A (endoplasmic reticulum oxidoreductase 1 alpha)
- ANKMY2 (ankyrin repeat and MYND domain containing 2)
- MOB4 (MOB family member 4, phocein)
- MUC13 (mucin 13, cell surface associated)
- WDR44 (WD repeat domain 44)
- TM4SF20 (transmembrane 4 L six family member 20)
- TMPRSS2 (transmembrane serine protease 2)
- MST1 (macrophage stimulating 1)
- REG1A (regenerating family member 1 alpha)
- CALML4 (calmodulin like 4)
- ANKRD17 (ankyrin repeat domain 17)
- CASP6 (caspase 6)
- GALNT4 (polypeptide N-acetylgalactosaminyltransferase 4)
- BAIAP2L2 (BAR/IMD domain containing adaptor protein 2 like 2)
- TM4SF4 (transmembrane 4 L six family member 4)
- TMEM144 (transmembrane protein 144)
- GPA33 (glycoprotein A33)
- PHF14 (PHD finger protein 14)
- TUBAL3 (tubulin alpha like 3)
- HNF4G (hepatocyte nuclear factor 4 gamma)
- SLC44A4 (solute carrier family 44 member 4)
- ATP10B (ATPase phospholipid transporting 10B (putative))
- NAT2 (N-acetyltransferase 2)
- XPO4 (exportin 4)
- NOS3 (nitric oxide synthase 3)
- FUT3 (fucosyltransferase 3 (Lewis blood group))
- ZMYM5 (zinc finger MYM-type containing 5)
- MST1L (macrophage stimulating 1 like (pseudogene))
- NEK3 (NIMA related kinase 3)
- LRRC19 (leucine rich repeat containing 19)
- ARL4A (ARF like GTPase 4A)
- PYGM (glycogen phosphorylase, muscle associated)
- MSTO1 (misato mitochondrial distribution and morphology regulator 1)
- XRCC4 (X-ray repair cross complementing 4)
- NR1H3 (nuclear receptor subfamily 1 group H member 3)
- NUDT3 (nudix hydrolase 3)
- ADH6 (alcohol dehydrogenase 6 (class V))
- JOSD1 (Josephin domain containing 1)
- HTR1D (5-hydroxytryptamine receptor 1D)
- NR6A1 (nuclear receptor subfamily 6 group A member 1)
- ORC2 (origin recognition complex subunit 2)
- LGALS4 (galectin 4)
- USH1C (USH1 protein network component harmonin)
- TDRD12 (tudor domain containing 12)
- CA9 (carbonic anhydrase 9)
- NHERF4 (NHERF family PDZ scaffold protein 4)
- PIWIL1 (piwi like RNA-mediated gene silencing 1)
- PCSK7 (proprotein convertase subtilisin/kexin type 7)
- CDX2 (caudal type homeobox 2)
- ALDH18A1 (aldehyde dehydrogenase 18 family member A1)
- LRIG2 (leucine rich repeats and immunoglobulin like domains 2)
- NSMF (NMDA receptor synaptonuclear signaling and neuronal migration factor)
- KLK11 (kallikrein related peptidase 11)
- RNF103 (ring finger protein 103)
- MEP1A (meprin A subunit alpha)
- LILRB5 (leukocyte immunoglobulin like receptor B5)
- PIP5K1B (phosphatidylinositol-4-phosphate 5-kinase type 1 beta)
- OMP (olfactory marker protein)
- IL22RA1 (interleukin 22 receptor subunit alpha 1)
- SLC2A1 (solute carrier family 2 member 1)
- CLCN3 (Cl-/H+ antiporter 3)
- HDHD3 (haloacid dehalogenase like hydrolase domain containing 3)
- CYP4F2 (cytochrome P450 family 4 subfamily F member 2)
- SLC6A20 (solute carrier family 6 member 20)
- RFX7 (regulatory factor X7)
- DPEP1 (dipeptidase 1)
- ACAA2 (acetyl-CoA acyltransferase 2)
- NDUFAF1 (NADH:ubiquinone oxidoreductase complex assembly factor 1)
- AVL9 (AVL9 cell migration associated)
- NUP58 (nucleoporin 58)
- GUCY2C (guanylate cyclase 2C)
- SLC35C1 (solute carrier family 35 member C1)
- LRRC1 (leucine rich repeat containing 1)
- ABHD11 (abhydrolase domain containing 11)
- HSD17B4 (hydroxysteroid 17-beta dehydrogenase 4)
- PPARA (peroxisome proliferator activated receptor alpha)
- ACY1 (aminoacylase 1)
- GNAT2 (G protein subunit alpha transducin 2)
- MTMR11 (myotubularin related protein 11)
- PTPRH (protein tyrosine phosphatase receptor type H)
- CDX1 (caudal type homeobox 1)
- GJC2 (gap junction protein gamma 2)
- SEMA3B (semaphorin 3B)
- HEPH (hephaestin)
- TRIM15 (tripartite motif containing 15)
- PTCH2 (patched 2)
- ETNK1 (ethanolamine kinase 1)
- RNASE4 (ribonuclease A family member 4)
- KRT20 (keratin 20)
- PDSS1 (decaprenyl diphosphate synthase subunit 1)
- TRAPPC2L (trafficking protein particle complex subunit 2L)
- CLDN3 (claudin 3)
- DNAJC3 (DnaJ heat shock protein family (Hsp40) member C3)
- CDH17 (cadherin 17)

Low expression (129):
IFT122 PRKAA2 ARMC9 PLXNC1 IFNAR1 CDK14 PPP4R4 POLH CLIC4 ZNF304 GPC3 ING4 AGER PIGT WIPF1 MEFV FABP3 ZNF204P GABBR2 PRUNE2 SLC38A12 TRERF1 LY9 CD86 LIPE
SLC22A17 MED22 ESR1 VPS37A C3AR1 MAP3K3 SEMA6D GPR137 ZNF14 C1QL1 JMJD4 CDADC1 EFR3B ARFRP1 CLIP4 ZNF177 CACNA1I CCDC106 XYLT2 LHX1 FPR1 PAX3 GRIA1 VIM CHST2
GNB5 PIN1 OLFML2A ACOT8 ADAM19 RUSC2 CHMP6 CDC42EP3 PRF1 TFF2 ST3GAL6 ADAR CDK5RAP2 LMAN2L LEFTY1 ZNF749 MN1 GSTM3 TXNRD2 MYH2 MRC2 POLL CENPF FBN1 CALHM2
TTC4 SCGB2A2 DMD APOC4 ZNF426 STMN1 PIAS3 NOS1 MTMR8 PDK1 HIF1AN MPHOSPH9 ZNF264 F2RL2 FAM13C ARSB DIAPH2-AS1 ZNF669 ELN CRLF1 TANC2 CD226 ATP11B SH3GL2 IBSP
TLR1 PLAC1 MPDZ ZNF606 BASP1 ZNF419 CHST11 SNTA1 FGF5 RELN PHLDA3 EDDM3B DAPK1 MAP1A SLC28A3 SLC9A6 TEX261 ZFHX4 LCP1 ATP5MC1 IER5 MMP2 SFTPC MED8 CHN1
ABCA8 LILRP2 PRPS1 HDAC5

Gene set: HCC2998
